regulation of cobalamin catabolic process
Rattus norvegicus, Gene Ontology annotations

Any process that modulates the frequency, rate or extent of cobalamin (vitamin B12) catabolic process.

Identifier: GO:0106064
Parent terms: is a regulation of tetrapyrrole metabolic process
Regulates: regulates cobalamin metabolic process
Child terms with annotated genes: positive regulation of cobalamin catabolic process (1)
Aspect: biological process
Evidence codes: IBA biological aspect of ancestor; IEA electronic annotation; ISO sequence orthology

Genes annotated directly (1):
- Clybl (citramalyl-CoA lyase): involved in, IBA; IEA; ISO
